negative regulation of protein homooligomerization
Mus musculus, Gene Ontology annotations

Any process that stops, prevents, or reduces the frequency, rate or extent of protein homooligomerization.

Identifier: GO:0032463
Synonyms: down regulation of protein homooligomerization; down-regulation of protein homooligomerization; downregulation of protein homooligomerization
Parent terms: is a negative regulation of protein oligomerization; is a regulation of protein homooligomerization
Regulates: negatively regulates protein homooligomerization
Aspect: biological process
Evidence codes: IDA direct assay; IMP mutant phenotype

Genes annotated directly (2):
- Jmjd6 (jumonji domain containing 6): involved in, IDA (part of membraneless organelle assembly) PMID:33443146
- Vps35 (VPS35 retromer complex component): involved in, IMP (has input Snca; occurs in substantia nigra pars compacta; occurs in dopaminergic neuron) PMID:26203154
